GO term: threonine-type endopeptidase activity
Species: Sus scrofa
Database: Gene Ontology annotations
Description: Catalysis of the hydrolysis of internal peptide bonds in a polypeptide chain by a mechanism in which the hydroxyl group of a threonine residue at the active center acts as a nucleophile.
Identifier: GO:0004298
Synonyms: threonine endopeptidase activity
Parent terms: is a endopeptidase activity; is a threonine-type peptidase activity
Aspect: molecular function
Evidence codes: IBA biological aspect of ancestor; IEA electronic annotation

Genes annotated directly (2):
- PRSS50 (serine protease 50): enables, IBA; IEA
- TASP1 (taspase 1): enables, IEA; IBA

Genes annotated directly: enables, IEA (6):
PSMB10 PSMB11 PSMB6 PSMB7 PSMB8 PSMB9
